Cysteine protease (CYP)
Therapeutic Target Database, successful target



Drugs by highest clinical status
Approved: MELARSOPROL (inhibitor)
Investigative: S-hexyl hexane-1-sulfinothioate (inhibitor); S-benzyl phenylmethanesulfinothioate (inhibitor); S-isopentyl 3-methylbutane-1-sulfinothioate (inhibitor); S-propyl propane-1-sulfinothioate (inhibitor); ALLICIN (inhibitor); K-777 (inhibitor); N-methyl-Pip-F-homoF-vinyl sulfonyl phenyl (N-methyl-Pip-F-hF-VS phi) (inhibitor)
